# MSX2 (msh homeobox 2)

Organism: Homo sapiens
Source: ChEA3 tissue library, colon
Content: genes co-expressed with the factor in samples of this tissue

Co-expressed genes (300):
NOTUM, BAMBI, ZNRF3, OXR1, AXIN2, GNAT3, GTF2IP5, LRP8, CCDC187, GPR15, H2BC12L, H2BC17, GRHL3, KCNB2, KLK7, RPL38P4, H1-4, H2AC12, H2AC11, STOX1, MINDY2, CD36, H2AC18, RP11-496I2.5, TANC1,
NKX2-5, AC000095.9, H2BC12, H4C3, H2AC7, H1-2, DDX50, FAM169A, H2BC27P, H2AC17, RPLP0, CR392000.1, H3C7, AD000091.3, DNA2, TSPEAR, IFNA1, S100A5, KRT16, RPS4X, P2RX6P, PPA1, IGFL2, H2BC5, H2AC13,
H3C2, RP11-1378G18.1, PTPRU, H1-6, H2BC9, H2BC6, PALS2, H3C10, RP11-565H13.3, AC007326.9, H3C15, H3C14, RIMBP3C, WDHD1, RPL22L1, RP11-667F9.1, NAPG, RPS24, EEF1G, LANCL1, EPHA1, KRT85, EEF2, RP11-659P15.2, RGS9BP,
H2BP1, H2AC25, H4C2, NDP, EGFR, TMIE, RP11-439M15.1, GXYLT1P3, GPER1, TXLNA, H2BC13, LA16C-349E11.1, RPL17P22, RP11-723O4.6, RP11-342M1.7, DGCR5, IMPDH2, MBOAT2, CPOX, CDCA7L, MAN1A2, GTF2I, VSNL1, MIMS3P, VMA21,
LSM11, GLS2, XPOTP1, C6orf15, SLC39A6, CBX8, ADCK2, TXNRD3, GLCE, NUP205, TMA16P1, RP11-60C6.5, PTPRO, KIF11, TOP2A, SUZ12, XXYLT1, RPL36AP15, H2AC20, H4C11, ANLN, EPOP, RPS18, BRF1, RP11-728K20.1,
RTN4R, DPY19L1P2, DLGAP5, UBE3C, USP1, WDR45BP1, H3C1, IFNA13, H3C4, LL0XNC01-131B10.2, VARS2, PHKA1, RP11-85G20.2, CAMK2N2, RPL4, SPTBN2, CCSAP, ASNSD1, FZD7, RPSAP61, RPL37A, PSMC6, PPIAL4C, RP11-638O6.1, DENR,
RP11-423H2.1, MSH2, PLLP, EDAR, SMAD7, RPL32P29, ANXA1, LYRM1, SAPCD2, PFN2, DDX21, SLC1A5, TFAM, EML5, CCNB3, PDIA4, UBR7, TTK, NTN3, TYSND1, S100A2, CUL1, PRDM12, AC073850.6, BRD7,
CASTOR2, JAG2, RBBP8, AIF1L, CD109, ABCA3, MATCAP2, CAMSAP1, PDE4B, RP11-411B10.8, DNAJC9, PACC1, KCNJ11, RRN3, RP11-815J4.7, H2AC6, NUP133, MAP6D1, MEMO1P1, CLPSL2, HSF2BP, DBF4, RP11-355O1.7, PTK7, H2AC14,
MT4, ZNF286A, KRTAP12-1, CBFB, GUSBP4, H3C6, CRISPLD2, HEXIM2, CCT6A, SMKR1, C1orf216, NAA30, BTBD1, CDCA4, H2AC4, DUSP9, YEATS4, TNPO3, H2AC21, EEF1GP1, ZNF184, CENPA, WIPI2, IFNWP19, SLC39A9,
PLK2, CLPB, H2BC15, H4C16, C4orf46, ZNF74, C15orf62, RPL7A, FAM201B, CENPU, EIF4B, TMEM64, EXOC5, LA16C-60H5.7, PSMC1, MEX3D, PGM2, RHOT1, BAZ1B, RPS6, RFC2, RP11-424C20.2, RPS19, RPL12, ALKBH5,
NSMCE3, FAM53A, NUSAP1, STT3B, PPM1AP1, HSP90AA6P, UXS1, RFC1, SERPINB5, PPP1R8, RP11-736N17.11, RP11-53I6.1, FZD3, CYCSP25, CDCA2, ZNF146, ARID3C, NCAPG2, FYTTD1, ABCF2, APPL1, POLR1B, ULBP3, TMX1, FANCM,
ZNF473, SLCO4A1, GMCL1P2, LL0XNC01-221F2.2, CKAP2, CKAP5, CTDSPL, DEK, SLBP, PITHD1, ZNF204P, STAG1, RNF187, CDK1, EIF1AX, KIF15, PCNAP3, EXD2, RRAGB, AC009502.1, RPS7, DCLRE1A, GALNT11, CDC14B, CEP152
